GO term: enzyme regulator activity
Species: Schizosaccharomyces pombe
Database: Gene Ontology annotations
Description: A molecular function regulator that modulates a catalytic activity.
Identifier: GO:0030234
Synonyms: catalytic regulator activity; enzyme modulator
Parent terms: is a molecular function regulator activity
Child terms with annotated genes: enzyme inhibitor activity (37); enzyme activator activity (135); cyclase regulator activity (1); kinase regulator activity (61); phosphatase regulator activity (26); ornithine decarboxylase regulator activity (1); ligase regulator activity (2); ubiquitin-protein transferase regulator activity (12); nucleoside-triphosphatase regulator activity (123); peptidase regulator activity (6); inositol phosphoceramide synthase regulator activity (1); methyltransferase regulator activity (1); acetolactate synthase regulator activity (1)
Aspect: molecular function
Evidence codes: EXP inferred from experiment; IBA biological aspect of ancestor; IDA direct assay; IEA electronic annotation; IPI physical interaction; ISO sequence orthology; NAS non-traceable author statement

Genes annotated directly (9):
- pbn1 (GPI synthesis protein pig-X): enables, ISO (has input gpi14; part of GPI anchor biosynthetic process)
- SPOM_SPBC19C7.04C (uncharacterized protein): enables, NAS
- pga1 (GPI-mannosyltransferase II complex subunit Pga1): enables, ISO (has input gpi18; part of GPI anchor biosynthetic process)
- dpm2 (dolichol-phosphate mannosyltransferase regulatory subunit Dpm2): enables, IEA; IBA
- tad3 (tRNA-specific adenosine deaminase subunit Tad3): enables, IDA (has input tad2; part of tRNA wobble adenosine to inosine editing) PMID:17875641
- gbs1 (glucosidase II beta subunit Gbs1): enables, IDA (has input gls2) PMID:19605557
- mug9 (protein mug9): enables, NAS
- trm732 (tRNA methylation protein): enables, EXP (has input trm7) PMID:25404562; IBA
- cam2 (myosin I light chain Cam2): enables, IPI with pik1 (has input myo1) PMID:21693583; IBA

Genes annotated directly: enables, IEA (5):
rpn2, rpn3, gcn3, mts4, tif222

Genes annotated directly: enables, IBA (4):
- cox13 (cytochrome c oxidase subunit VIa)
- cam1 (calmodulin)
- ilv6 (acetolactate synthase regulatory subunit Ilv6)
- arp5 (Ino80 complex actin-like protein Arp5)

Further genes annotated to more specific terms (263):
npr3, mcp7, glm2, rem1, rgf3, vps901, sec71, bit61, gyp1, dom34, rdi1, aut12, byr4, yta4, rho1, pmh1, cut12, trs23, sbp1, slp1, tif211, sbh1, mas2, npg1, spd2,
pmo25, nro1, gyp3, SPOM_SPAC4G8.04, SPOM_SPAC824.09C, rga5, ste6, erf1, ure4, srw1, trs65, skb15, arz1, ecl1, cbs2, rga3, mcs4, pex12, mge1, bet3, cdc13, arb1, ucp3, gdi1, par2,
lsh1, ubi4, tsc1, tfg1, trm112, sec74, ecl3, rum1, meu13, SPOM_SPAC1805.10, fxn1, utp14, cnb1, par1, bit2, rga7, naa15, crs1, srb11, SPOM_SPAC57A7.15C, ecl2, cdc3, sdo1, muk1, mrs6,
ras1, pcn1, mam2, ure6, zds1, SPOM_SPCC622.14, ric1, bhd1, igo1, atg11, ncs1, amk2, spa1, SPOM_SPAC23D3.03C, SPOM_SPCC1620.12C, tif225, ryh1, SPOM_SPAC6B12.13, SPOM_SPBC215.01, tif5, ypa2, cig1, sec2302, sds22, tap42,
SPOM_SPBC115.03, cig2, rga9, sum2, gap1, spo7, cgs1, suc1, sil1, tbc13, rga4, rna1, iml1, SPOM_SPCC297.05, gea1, mpg2, tsc2, tsc3, SPOM_SPBC1778.09, lsg1, pas1, bag101, rhb1, cue1, est1,
rho2, mob1, rga6, ckb1, mes1, SPOM_SPCC584.03C, nrf1, ste4, npr2, tma19, dpb3, edc1, fub1, rgf1, sec231, lsc1, puf3, gef2, tip41, sec73, nif1, mog1, kei1, dss4, mob2,
sec2, rad9, bag102, hal3, ice2, glc8, sds23, ypa1, nat1, paa1, zfs1, git3, naa25, glm1, vam6, mei3, dfp1, psl1, bun62, rcn1, rgs1, spo14, pxd1, vta1, rga8,
trs130, pim1, tsf1, rga10, pxl1, gyp2, reg1, dap1, mug161, mcs2, gcn1, mgs1, rpp101, tif224, cnt6, SPOM_SPAC31A2.10, SPOM_SPAC18B11.11, rga2, lcp1, gtr1, tbc1, SPOM_SPAC23D3.13C, pch1, rgp1, rad60,
sec72, hot13, gyp10, gef3, psy2, mad3, cdc16, tif223, gef1, etd1, skb5, spo6, tef5, gpa2, fnp1, syt22, cnt5, gtr2, ckb2, SPOM_SPAC26H5.09C, puc1, rpp102, trs120, fzr3, rng2,
rim1, spo13, pab1, atg17, lam2, atg14, efc25, gyp51, sro7, nem2, mfr1, alp1, clg1, cut2, ric8, rga1, bet5, gcs2, cdc14, spd1, sfp47, pbi2, rgf2, atg13, ekc1,
pss1, gyp7, fes1, cdc42, fzr2, mug10, ure7, rpp103, ctp1, glo3, scd1, pot1, dcp1
